Organism: Homo sapiens
Source: Enrichr library Tabula Sapiens
Set type: marker genes of a cell type
Resource: https://tabula-sapiens-portal.ds.czbiohub.org/

Genes (100):
- EEF1A1 (eukaryotic translation elongation factor 1 alpha 1)
- RPL37A (ribosomal protein L37a)
- RPLP2 (ribosomal protein lateral stalk subunit P2)
- KRT19 (keratin 19)
- RPS11 (ribosomal protein S11)
- RPL10A (ribosomal protein L10a)
- MT-ND4 (mitochondrially encoded NADH dehydrogenase 4)
- KRT8 (keratin 8)
- MT-ATP6 (mitochondrially encoded ATP synthase 6)
- RPS29 (ribosomal protein S29)
- RPS18 (ribosomal protein S18)
- RPS14 (ribosomal protein S14)
- RPL35 (ribosomal protein L35)
- RPL32 (ribosomal protein L32)
- PHGR1 (proline, histidine and glycine rich 1)
- REG3A (regenerating family member 3 alpha)
- RPS2 (ribosomal protein S2)
- MT-ND3 (mitochondrially encoded NADH dehydrogenase 3)
- RPL34 (ribosomal protein L34)
- MT-ND4L (mitochondrially encoded NADH 4L dehydrogenase)
- SERF2 (small EDRK-rich factor 2)
- RPS16 (ribosomal protein S16)
- PLAUR (plasminogen activator, urokinase receptor)
- RPL8 (ribosomal protein L8)
- KRT20 (keratin 20)
- MT-CO3 (mitochondrially encoded cytochrome c oxidase III)
- DEFA6 (defensin alpha 6)
- RRBP1 (ribosome binding protein 1)
- MUC2 (mucin 2, oligomeric mucus/gel-forming)
- MT-ND1 (mitochondrially encoded NADH dehydrogenase 1)
- CLDN3 (claudin 3)
- RPS23 (ribosomal protein S23)
- EPCAM (epithelial cell adhesion molecule)
- RPS28 (ribosomal protein S28)
- RPS27 (ribosomal protein S27)
- RPL31 (ribosomal protein L31)
- TMSB10 (thymosin beta 10)
- ELF3 (E74 like ETS transcription factor 3)
- TCIM (transcriptional and immune response regulator)
- RPL6 (ribosomal protein L6)
- RPS15A (ribosomal protein S15a)
- RPL27A (ribosomal protein L27a)
- RPL18A (ribosomal protein L18a)
- RPS6 (ribosomal protein S6)
- ZG16 (zymogen granule protein 16)
- DEFA5 (defensin alpha 5)
- RPL21 (ribosomal protein L21)
- REG4 (regenerating family member 4)
- PTMA (prothymosin alpha)
- JUN (Jun proto-oncogene, AP-1 transcription factor subunit)
- TPT1 (tumor protein, translationally-controlled 1)
- RPL13A (ribosomal protein L13a)
- S100A6 (S100 calcium binding protein A6)
- RPL41 (ribosomal protein L41)
- RPL39 (ribosomal protein L39)
- RPS3A (ribosomal protein S3A)
- CLCA1 (chloride channel accessory 1)
- SPINK4 (serine peptidase inhibitor Kazal type 4)
- RPL29 (ribosomal protein L29)
- EZR (ezrin)
- RPL23A (ribosomal protein L23a)
- RPL14 (ribosomal protein L14)
- RPL26 (ribosomal protein L26)
- CLDN4 (claudin 4)
- RPS15 (ribosomal protein S15)
- SPINK1 (serine peptidase inhibitor Kazal type 1)
- RPL35A (ribosomal protein L35a)
- RPL19 (ribosomal protein L19)
- RPL3 (ribosomal protein L3)
- RAB11FIP1 (RAB11 family interacting protein 1)
- MT-ND2 (mitochondrially encoded NADH dehydrogenase 2)
- TFF3 (trefoil factor 3)
- RPS9 (ribosomal protein S9)
- AGR2 (anterior gradient 2, protein disulphide isomerase family member)
- RPLP1 (ribosomal protein lateral stalk subunit P1)
- RPL18 (ribosomal protein L18)
- RPS21 (ribosomal protein S21)
- RPL36 (ribosomal protein L36)
- RPL28 (ribosomal protein L28)
- RPS5 (ribosomal protein S5)
- RPS19 (ribosomal protein S19)
- RPL7A (ribosomal protein L7a)
- KRT18 (keratin 18)
- RPS24 (ribosomal protein S24)
- MT-CYB (mitochondrially encoded cytochrome b)
- MT-CO2 (mitochondrially encoded cytochrome c oxidase II)
- RPL30 (ribosomal protein L30)
- RPS8 (ribosomal protein S8)
- LGALS4 (galectin 4)
- ITLN1 (intelectin 1)
- FCGBP (Fc gamma binding protein)
- MT-CO1 (mitochondrially encoded cytochrome c oxidase I)
- ACTG1 (actin gamma 1)
- REG1A (regenerating family member 1 alpha)
- MT-ND5 (mitochondrially encoded NADH dehydrogenase 5)
- RPL12 (ribosomal protein L12)
- RPL38 (ribosomal protein L38)
- RPL37 (ribosomal protein L37)
- RPL11 (ribosomal protein L11)
- RPS3 (ribosomal protein S3)

Gene list: Small Intestine-small Intestine Goblet Cell
